# glucosaminyl-phosphatidylinositol O-acyltransferase activity

Organism: Candida albicans SC5314
Source: Gene Ontology annotations
Aspect: molecular function
Evidence codes: IBA biological aspect of ancestor; IMP mutant phenotype

Catalysis of the reaction: 6-(alpha-D-glucosaminyl)-1-(1,2-diacyl-sn-glycero-3-phospho)-1D-myo-inositol + fatty acyl-CoA = 2-acyl-6-(alpha-D-glucosaminyl)-1-(1,2-diacyl-sn-glycero-3-phospho)-1D-myo-inositol + CoA.

Genes annotated directly (1):
- GWT1 (glucosaminyl-phosphotidylinositol O-acyltransferase): enables, IMP PMID:22143530; IBA

Identifier: GO:0032216
Synonyms: glucosaminyl-phosphotidylinositol O-acyltransferase activity
Parent terms: is a acyltransferase activity, transferring groups other than amino-acyl groups
